ICD10:D761
Homo sapiens, DISEASES (Jensen lab), knowledge channel; confidence from 1 to 5

Genes annotated directly (3):
- PRF1 (perforin 1): confidence 4, UniProtKB-KW
- STX11 (syntaxin 11): confidence 4, UniProtKB-KW
- UNC13D (unc-13 homolog D): confidence 4, UniProtKB-KW
